Organism: Rattus norvegicus
Source: miEAA, GO Annotations indirect mature

microRNAs (2):
- rno-miR-133a-5p
- rno-miR-141-3p

microRNA set: Roundabout signaling pathway (GO:0035385)
